Organism: Mus musculus
Source: MSigDB 2026.2.Mm, Mammalian Phenotype Ontology

Members (63):
- 3425401B19Rik (RIKEN cDNA 3425401B19 gene)
- A1cf (APOBEC1 complementation factor)
- Abca5 (ATP-binding cassette, sub-family A member 5)
- Ace2 (angiotensin converting enzyme 2)
- Atpaf1 (ATP synthase mitochondrial F1 complex assembly factor 1)
- Cap2 (cyclase associated actin cytoskeleton regulatory protein 2)
- Cav1 (caveolin 1, caveolae protein)
- Chd7 (chromodomain helicase DNA binding protein 7)
- Cox7a1 (cytochrome c oxidase subunit 7A1)
- Csrp3 (cysteine and glycine-rich protein 3)
- Ctnna3 (catenin alpha 3)
- Ctsl (cathepsin L)
- Des (desmin)
- Fkbp1a (FK506 binding protein 1a)
- Gas2l3 (growth arrest-specific 2 like 3)
- Gja5 (gap junction protein, alpha 5)
- Hadha (hydroxyacyl-CoA dehydrogenase trifunctional multienzyme complex subunit alpha)
- Hbegf (heparin-binding EGF-like growth factor)
- Hexim1 (hexamethylene bis-acetamide inducible 1)
- Hnrnpa1 (heterogeneous nuclear ribonucleoprotein A1)
- Ighmbp2 (immunoglobulin mu DNA binding protein 2)
- Irx4 (Iroquois homeobox 4)
- Kras (Kras proto-oncogene, GTPase)
- Large1 (LARGE xylosyl- and glucuronyltransferase 1)
- Ldb3 (LIM domain binding 3)
- Lemd2 (LEM domain containing 2)
- Lmna (lamin A)
- Lmod2 (leiomodin 2 (cardiac))
- Lpo (lactoperoxidase)
- Lrrc10 (leucine rich repeat containing 10)
- Ly6e (lymphocyte antigen 6 family member E)
- Mcoln1 (mucolipin 1)
- Mrgprd (MAS-related GPR, member D)
- Mrps12 (mitochondrial ribosomal protein S12)
- mt-Rnr2 (16S rRNA, mitochondrial)
- Mybpc3 (myosin binding protein C, cardiac)
- Myh10 (myosin, heavy polypeptide 10, non-muscle)
- Myh11 (myosin, heavy polypeptide 11, smooth muscle)
- Myh6 (myosin, heavy polypeptide 6, cardiac muscle, alpha)
- Myl2 (myosin, light polypeptide 2, regulatory, cardiac, slow)
- Nexn (nexilin)
- Ngf (nerve growth factor)
- Opa3 (optic atrophy 3)
- Pdlim3 (PDZ and LIM domain 3)
- Pdlim5 (PDZ and LIM domain 5)
- Ppp1r13l (protein phosphatase 1, regulatory subunit 13 like)
- Ppp3r1 (protein phosphatase 3, regulatory subunit B, alpha isoform (calcineurin B, type I))
- Ptpn11 (protein tyrosine phosphatase, non-receptor type 11)
- Raf1 (Raf1 proto-oncogene, serine/threonine kinase)
- Rbm20 (RNA binding motif protein 20)
- Scn5a (sodium channel, voltage-gated, type V, alpha)
- Sgcd (sarcoglycan, delta (dystrophin-associated glycoprotein))
- Slc6a4 (solute carrier family 6 (neurotransmitter transporter, serotonin), member 4)
- Slc6a6 (solute carrier family 6 (neurotransmitter transporter, taurine), member 6)
- Sod2 (superoxide dismutase 2, mitochondrial)
- Tatdn1 (TatD DNase domain containing 1)
- Tbx20 (T-box 20)
- Terc (telomerase RNA component)
- Timp3 (tissue inhibitor of metalloproteinase 3)
- Tnnt2 (troponin T2, cardiac)
- Trim54 (tripartite motif-containing 54)
- Ttn (titin)
- Zmpste24 (zinc metallopeptidase, STE24)

Gene set: MP_DILATED_CARDIOMYOPATHY
decreased function of the heart associated with cardiac enlargement and congestive heart failure
Exact source: MP:0002795
